Disease: congenital nongoitrous hypothyroidism 6
Species: Mus musculus
Database: Alliance of Genome Resources disease annotations
Description: A congenital hypothyroidism that has material basis in heterozygous mutation in the THRA gene on chromosome 17q21.1.
Identifier: DOID:0070128
Synonyms: CHNG6; THRA-related condition
Parent terms: is a autosomal dominant disease; is a Congenital Nongoitrous Hypothyroidism
Evidence codes: IEA electronic annotation

Associated genes (1):
- Thra (thyroid hormone receptor alpha): implicated via orthology, IEA based on THRA (Hsa)
